Ec-aea, Kidney
Homo sapiens, singleCellBase

Papers: Single cell transcriptomics identifies focal segmental glomerulosclerosis remission endothelial biomarker
Tissue: Kidney

Markers, PMID 32107344 (2):
- CD34 (CD34 molecule)
- SERPIME2
